# tgfb2

Organism: Homo sapiens
Source: Harmonizome dataset GeneRIF Biological Term Annotations
Set type: biological term
Association: gene-biological term associations from literature-supported statements describing functions of genes
Measurement: association by literature curation

transforming growth factor, beta 2. This gene encodes a member of the transforming growth factor beta (TGFB) family of cytokines, which are multifunctional peptides that regulate proliferation, differentiation, adhesion, migration, and other functions in many cell types by transducing their signal through combinations of transmembrane type I and type II receptors (TGFBR1 and TGFBR2) and their downstream effectors, the SMAD proteins. Disruption of the TGFB/SMAD pathway has been implicated in a variety of human cancers. The encoded protein is secreted and has suppressive effects of interleukin-2 dependent T-cell growth. Translocation t(1;7)(q41;p21) between this gene and HDAC9 is associated with Peters' anomaly, a congenital defect of the anterior chamber of the eye. The knockout mice lacking this gene show perinatal mortality and a wide range of developmental, including cardiac, defects. Alternatively spliced transcript variants encoding different isoforms have been identified. [provided by RefSeq, Sep 2010] (NCBI Entrez Gene Database, 7042)

Genes (11):
- MAPK1 (mitogen-activated protein kinase 1)
- TGFB2 (transforming growth factor beta 2)
- AKT1 (AKT serine/threonine kinase 1)
- SNAI1 (snail family transcriptional repressor 1)
- WT1 (WT1 transcription factor)
- TGFB3 (transforming growth factor beta 3)
- ZEB2 (zinc finger E-box binding homeobox 2)
- HMOX1 (heme oxygenase 1)
- TGFB1 (transforming growth factor beta 1)
- ZEB1 (zinc finger E-box binding homeobox 1)
- LBX1 (ladybird homeobox 1)
